GO term: cardiac neural crest cell development involved in outflow tract morphogenesis
Species: Canis lupus familiaris
Database: Gene Ontology annotations
Description: The process aimed at the progression of a cardiac neural crest cell over time, from initial commitment of the cell to its specific fate, to the fully functional differentiated cell that contributes to the shaping of the outflow tract.
Identifier: GO:0061309
Parent terms: is a cardiac neural crest cell development involved in heart development; part of outflow tract morphogenesis
Child terms with annotated genes: cardiac neural crest cell migration involved in outflow tract morphogenesis (3)
Aspect: biological process
Evidence codes: IEA electronic annotation

Genes annotated directly (2):
- HAND2 (heart and neural crest derivatives expressed 2): involved in, IEA
- JAG1 (jagged canonical Notch ligand 1): involved in, IEA

Further genes annotated to more specific terms (3):
LOC609612 EDN1 EDNRA
